Organism: Mus musculus
Source: MSigDB 2026.2.Mm, Mammalian Phenotype Ontology

Members (7):
- Abcb4 (ATP-binding cassette, sub-family B member 4)
- Aldob (aldolase B, fructose-bisphosphate)
- Anks6 (ankyrin repeat and sterile alpha motif domain containing 6)
- Bcs1l (BCS1 homolog, ubiquinol-cytochrome c reductase complex chaperone)
- Bicc1 (BicC family RNA binding protein 1)
- Lztfl1 (leucine zipper transcription factor-like 1)
- Mpv17 (MpV17 mitochondrial inner membrane protein)

Gene set: MP_ABNORMAL_PORTAL_LOBULE_MORPHOLOGY
any structural anomaly of the triangular region on the periphery of the liver lobules that contain a bile duct and a terminal branch of the hepatic artery and portal vein, and may also include a lymphatic vessel
Exact source: MP:0008992
